# TG(18:1(9Z)/24:1(15Z)/20:2n6)

Organism: Homo sapiens
Source: Harmonizome dataset HMDB Metabolites of Enzymes
Set type: metabolite
Association: protein-metabolite associations by manual literature curation
Measurement: association by literature curation

Genes (34):
APOA1 APOA4 APOA5 APOB APOC3 APOE CD36 CEL CES1 CETP CPT1A CPT1B CPT2 DGAT1 DGAT2 LIPA LIPC LIPE LIPF LIPG LPL MGLL MOGAT1 MOGAT2 MOGAT3
MTTP P4HB PLB1 PNLIP PNLIPRP1 PNLIPRP2 PNPLA3 PNPLA4 SLC27A1

Link: http://www.hmdb.ca/metabolites/HMDB49988
